GO term: steryl-beta-glucosidase activity
Species: Candida tropicalis MYA-3404
Database: Gene Ontology annotations
Description: Catalysis of the reaction: cholesteryl-beta-D-glucoside + H2O = D-glucose + cholesterol.
Identifier: GO:0050295
Synonyms: steryl-b-glucosidase activity
Parent terms: is a beta-glucosidase activity
Aspect: molecular function
Evidence codes: IEA electronic annotation

Genes annotated directly (1):
- CTRG_06142 (hydrolase): enables, IEA
